Gene list: PMC12464728-HSR2-8-e71283-s008.pdf-379-ARHGAP35_ARHGAP35
Species: Homo sapiens
Database: Harmonizome dataset Rummagene Transcription Factor Associations 2026
Study: PMC12464728
Set type: transcription factor
Association: gene-transcription factor associations from automated text-mining of biomedical literature
Measurement: association by text-mining

Genes (46):
- AEBP2 (AE binding protein 2)
- ATMIN (ATM interactor)
- BARX1 (BARX homeobox 1)
- DMRTA1 (DMRT like family A1)
- EVX2 (even-skipped homeobox 2)
- FOXD4L6 (forkhead box D4 like 6)
- HLF (HLF transcription factor, PAR bZIP family member)
- HMBOX1 (homeobox containing 1)
- KLF17 (KLF transcription factor 17)
- LHX8 (LIM homeobox 8)
- MGA (MAX dimerization protein MGA)
- NEUROD4 (neuronal differentiation 4)
- NRL (neural retina leucine zipper)
- PRDM5 (PR/SET domain 5)
- PRDM8 (PR/SET domain 8)
- REPIN1 (replication initiator 1)
- SALL3 (spalt like transcription factor 3)
- SOX11 (SRY-box transcription factor 11)
- SP3 (Sp3 transcription factor)
- SPEN (spen family transcriptional repressor)
- TBR1 (T-box brain transcription factor 1)
- TBX3 (T-box transcription factor 3)
- TIGD1 (tigger transposable element derived 1)
- ZBTB43 (zinc finger and BTB domain containing 43)
- ZBTB47 (zinc finger and BTB domain containing 47)
- ZNF10 (zinc finger protein 10)
- ZNF14 (zinc finger protein 14)
- ZNF260 (zinc finger protein 260)
- ZNF320 (zinc finger protein 320)
- ZNF345 (zinc finger protein 345)
- ZNF362 (zinc finger protein 362)
- ZNF410 (zinc finger protein 410)
- ZNF506 (zinc finger protein 506)
- ZNF507 (zinc finger protein 507)
- ZNF512 (zinc finger protein 512)
- ZNF524 (zinc finger protein 524)
- ZNF561 (zinc finger protein 561)
- ZNF571 (zinc finger protein 571)
- ZNF605 (zinc finger protein 605)
- ZNF654 (zinc finger protein 654)
- ZNF658 (zinc finger protein 658)
- ZNF711 (ZFX family zinc finger ZNF711)
- ZNF775 (zinc finger protein 775)
- ZNF782 (zinc finger protein 782)
- ZSCAN2 (zinc finger and SCAN domain containing 2)
- ZXDB (zinc finger X-linked duplicated B)
